Structure: arc ant DR
Species: Caenorhabditis elegans
Database: WormBase anatomy annotations
Description: Embryonic cell of pedigree ABaraaapppa, interface between pharynx and hypodermis, form anterior part of the buccal cavity.
Identifier: WBbt:0004571
Synonyms: ABaraaapppa
Parent terms: is a anterior arcade cell; is a embryonic cell

Genes expressed here (1):
- pha-4 (Defective pharyngeal development protein 4): WBPaper00057339
